Relations of Homo sapiens ALMS1 in MSigDB transcription factor motif sets, through Pathway Commons

ALMS1 has its expression controlled by GATA1; RFX1; SP1.